# PD231832

Organism: Homo sapiens
Source: Probes & Drugs

Targets (6):
- KMT2A (lysine methyltransferase 2A): biochemical pActivity 5.0
- MEN1 (menin 1): biochemical pActivity 5.0
- NPC1 (NPC intracellular cholesterol transporter 1): biochemical pActivity 5.6
- PTPN11 (protein tyrosine phosphatase non-receptor type 11): biochemical pActivity 5.95
- RAB9A (RAB9A, member RAS oncogene family): biochemical pActivity 5.4
- RORC (RAR related orphan receptor C): biochemical pActivity 4.45
